Organism: Homo sapiens
Source: DSigDB
Evidence: Therapeutic Target Database

Inhibitor (4):
- CACNG1 (calcium voltage-gated channel auxiliary subunit gamma 1)
- CACNA2D1 (calcium voltage-gated channel auxiliary subunit alpha2delta 1)
- CACNA1B (calcium voltage-gated channel subunit alpha1 B)
- SCN5A (sodium voltage-gated channel alpha subunit 5)

Compound: lomerizine
